# hypoxia-inducible factor-proline dioxygenase activity

Organism: Caenorhabditis elegans
Source: Gene Ontology annotations
Aspect: molecular function
Evidence codes: EXP inferred from experiment; IEA electronic annotation

Catalysis of the reaction: 2-oxoglutarate + L-prolyl-[hypoxia-inducible factor alpha subunit] + O2 = CO2 + succinate + trans-4-hydroxy-L-prolyl-[hypoxia-inducible factor alpha subunit].

Genes annotated directly (1):
- egl-9 (Hypoxia-inducible factor prolyl hydroxylase): enables, EXP PMID:11595184; EXP PMID:19737748; IEA

Identifier: GO:0160082
Synonyms: HIF prolyl hydroxylase
Parent terms: is a peptidyl-proline 4-dioxygenase activity
